# intracellular calcium activated chloride channel activity (GO:0005229)

Organism: Homo sapiens
Source: miEAA, GO Annotations indirect mature

microRNAs (142):
hsa-miR-4436b-3p, hsa-miR-555, hsa-miR-1282, hsa-miR-1267, hsa-miR-1277-5p, hsa-miR-1296-5p, hsa-miR-660-3p, hsa-miR-5692a, hsa-miR-5688, hsa-miR-1915-3p, hsa-miR-495-3p, hsa-miR-4652-3p, hsa-miR-6879-5p, hsa-miR-8077, hsa-miR-4520-2-3p, hsa-miR-6793-5p, hsa-miR-3167, hsa-miR-186-5p, hsa-miR-218-5p, hsa-miR-1233-3p, hsa-miR-5089-5p, hsa-miR-656-3p, hsa-miR-564, hsa-miR-5194, hsa-miR-6846-3p,
hsa-miR-7-1-3p, hsa-miR-6506-5p, hsa-miR-4468, hsa-miR-432-5p, hsa-miR-6088, hsa-miR-1266-3p, hsa-miR-6727-3p, hsa-miR-186-3p, hsa-miR-190a-3p, hsa-miR-150-5p, hsa-miR-6753-5p, hsa-miR-6830-3p, hsa-miR-6735-5p, hsa-miR-4685-5p, hsa-miR-128-3p, hsa-miR-6852-5p, hsa-miR-6764-5p, hsa-miR-4728-5p, hsa-miR-891a-3p, hsa-miR-6895-5p, hsa-miR-6837-5p, hsa-miR-651-3p, hsa-miR-6747-3p, hsa-miR-6852-3p, hsa-miR-367-5p,
hsa-miR-6838-3p, hsa-miR-26a-5p, hsa-miR-574-5p, hsa-miR-335-5p, hsa-miR-1914-3p, hsa-miR-192-5p, hsa-miR-4322, hsa-miR-2355-5p, hsa-miR-3918, hsa-miR-4663, hsa-miR-615-3p, hsa-miR-410-3p, hsa-miR-5193, hsa-miR-6078, hsa-miR-4770, hsa-miR-6759-5p, hsa-miR-4296, hsa-miR-939-3p, hsa-miR-484, hsa-miR-4776-5p, hsa-miR-10b-5p, hsa-miR-4433b-5p, hsa-miR-339-5p, hsa-miR-7160-5p, hsa-miR-3127-5p,
hsa-miR-6748-3p, hsa-miR-500b-3p, hsa-miR-378c, hsa-miR-32-5p, hsa-miR-6781-5p, hsa-miR-1343-3p, hsa-miR-6778-3p, hsa-miR-182-5p, hsa-miR-4632-5p, hsa-miR-149-3p, hsa-miR-1976, hsa-let-7b-5p, hsa-miR-6865-5p, hsa-miR-6796-5p, hsa-miR-3978, hsa-miR-619-5p, hsa-miR-3908, hsa-miR-124-3p, hsa-miR-3133, hsa-miR-5011-5p, hsa-miR-4756-3p, hsa-miR-18a-3p, hsa-miR-4535, hsa-miR-6748-5p, hsa-miR-3620-3p,
hsa-miR-6507-3p, hsa-miR-26b-3p, hsa-miR-4529-3p, hsa-miR-3909, hsa-miR-7850-5p, hsa-miR-10a-5p, hsa-miR-6867-5p, hsa-miR-511-5p, hsa-miR-26b-5p, hsa-miR-4265, hsa-miR-3661, hsa-miR-711, hsa-miR-6883-5p, hsa-miR-6888-5p, hsa-miR-9-5p, hsa-miR-6742-3p, hsa-miR-143-3p, hsa-miR-3665, hsa-miR-628-5p, hsa-miR-4428, hsa-miR-215-5p, hsa-miR-6073, hsa-miR-6738-5p, hsa-miR-548n, hsa-miR-4646-3p,
hsa-miR-4722-3p, hsa-miR-631, hsa-miR-381-3p, hsa-miR-629-5p, hsa-miR-6815-5p, hsa-miR-4455, hsa-miR-7-2-3p, hsa-miR-5707, hsa-miR-4743-3p, hsa-miR-876-5p, hsa-miR-6785-5p, hsa-miR-6783-3p, hsa-miR-1290, hsa-miR-5004-3p, hsa-miR-6839-3p, hsa-let-7a-5p, hsa-miR-7843-5p
